# G-quadruplex unwinding activity

Organism: Drosophila melanogaster
Source: Gene Ontology annotations
Aspect: molecular function
Evidence codes: IDA direct assay

Unwinding G-quadruplex structures in nucleic acids. A G-quadruplex is a specialized structure formed in DNA/RNA when sequences rich in guanine (G) assemble into a unique four-stranded arrangement.

Genes annotated directly (1):
- Rhau (RHAU helicase): enables, IDA PMID:28069994

Identifier: GO:0160225
Synonyms: G-quadruplex resolving activity; G4 unwinding activity
Parent terms: is a catalytic activity, acting on a nucleic acid
